LINC01666
Homo sapiens, Enrichr library lncHUB lncRNA Co-Expression

Set type: genes whose expression correlates most with the named gene across public RNA-seq samples
Resource: https://amp.pharm.mssm.edu/lnchub/

Genes (100):
TPTE, CDK5, SCAMP3, TEX264, DDT, CSAG2, HDDC3, CLCN7, CUTA, DCAF8L2, HACL2, APOH, TBC1D7, ATOX1, PPP4R3C, TIMM8A, COQ10A, MAGEA6, FAM133A, MAGEA3, MAGEA12, NPB, SSX1, MAPDA, SLC24A5,
SMUG1, PIGBOS1, RPUSD2, PAGE2B, PPT2, CBX8, TOMM40L, CYP27A1, TP53TG3D, MOK, SLC25A13, MAGEC1, DDTL, RPUSD3, METTL23, PRAME, TP53TG3B, MAGEC2, GPANK1, PIR, SSX2, MPV17L2, NAIF1, SATL1, BTD,
WDR46, XAGE5, ZSCAN21, SSX2B, MRPL46, TP53TG3C, TP53TG3, XYLB, MAGEA2B, DCT, TP53TG3F, LRPAP1, GSTA5, SOX10, CHCHD6, NAA11, OR8G5, GCDH, PFDN6, GEMIN6, UQCC6, PLOD3, PET117, TACO1, MAGEA1,
MAGEA2, COX7B2, AP5S1, CTAG2, ST3GAL6, FAHD2A, CSAG3, JAGN1, TP53TG3E, NR1I3, ETV2, IGSF8, PIGY, COPRS, ZNF595, PAGE5, SPCS1, FBXO7, PCYT2, CSAG1, HAGH, AKR1C4, GALK1, FAM167B, OR8A1
